insulin-like growth factor receptor binding
Xenopus tropicalis, Gene Ontology annotations

Binding to an insulin-like growth factor receptor.

Identifier: GO:0005159
Synonyms: IGF receptor binding
Parent terms: is a signaling receptor binding
Aspect: molecular function
Evidence codes: IBA biological aspect of ancestor

Genes annotated directly (3):
- igf1 (insulin like growth factor 1): enables, IBA
- igf2 (insulin like growth factor 2): enables, IBA
- igf3 (insulin-like growth factor 3): enables, IBA
